Spastic Quadriplegia
Homo sapiens, DisGeNET, all sources

UMLS: C0426970
Class: Disease or Syndrome

Score 0.3 or more (2):
- TBCD (tubulin folding cofactor D)
- PMP22 (peripheral myelin protein 22)

Score 0.1 to 0.3 (79):
ADAR, ADD3, ARSA, ASNS, AUH, CACNA1E, CLIC2, CSF1R, CTNNA2, CYB5A, CYB5R3, FUCA1, GAD1, GLB1, GRIA4, HSD17B10, KIF2A, KIF5C, MECP2, MOCS1, MOCS2, SIX6, RANBP2, SCN2A, SCN3A,
SLC1A4, SLC16A2, SOX2, SOX10, SPTAN1, ELOVL4, STXBP1, TBCE, TUBA1A, PDHX, PLA2G6, DEGS1, SYNJ1, AP4M1, WARS2, TUBB3, RNASEH2A, CNPY3, LIAS, TREX1, COG2, RAB18, ANKLE2, KANK1, ATP13A2,
AP4E1, SAMHD1, PHGDH, OSTM1, NDUFAF4, SEPSECS, PCDH12, OTUD6B, NDE1, VPS53, MRPS22, PRDM8, MCOLN1, ALS2, IFIH1, IRF2BPL, BCL11B, RNASEH2B, COLGALT1, COASY, SLC19A3, RNASEH2C, ISCA2, TBC1D20, GLYCTK,
ARX, ASXL1, IBA57, NALCN

Score below 0.1, mostly text-mined (5):
- IL6 (interleukin 6)
- NOS1 (nitric oxide synthase 1)
- CAVIN2 (caveolae associated protein 2)
- TUBB4A (tubulin beta 4A class IVa)
- AP4B1 (adaptor related protein complex 4 subunit beta 1)
